Phenotype: G1 to G0 transition involved in cell differentiation
Species: Danio rerio
Database: ZFIN single-gene phenotypes, by affected structure or process
Description: A cell cycle arrest process that results in arrest during G1 phase, whereupon the cell enters G0 phase, in the context of cell differentiation.
Identifier: GO:0070315
Synonyms: G1/G0 transition involved in cell differentiation
Parent terms: is a G1 to G0 transition; part of cell differentiation
Aspect: biological process

Genes whose perturbation gives this phenotype (1):
- slbp (stem-loop histone mRNA binding protein): (decreased occurrence) slbp<ty77e/ty77e>; rw0405bTg; rw0410hTg ZDB-PUB-190130-16
